deoxyguanosine catabolic process
Bos taurus, Gene Ontology annotations

The chemical reactions and pathways resulting in the breakdown of deoxyguanosine, a nucleoside consisting of the base guanine and the sugar deoxyribose.

Identifier: GO:0006161
Synonyms: deoxyguanosine breakdown; deoxyguanosine catabolism; deoxyguanosine degradation
Parent terms: is a 2'-deoxyribonucleoside catabolic process; is a purine deoxyribonucleoside catabolic process
Aspect: biological process
Evidence codes: IBA biological aspect of ancestor; IEA electronic annotation

Genes annotated directly (4):
- GDA (guanine deaminase): involved in, IEA
- LOC790312 (purine nucleoside phosphorylase): involved in, IBA
- PNP (purine nucleoside phosphorylase): involved in, IBA
- URAD (ureidoimidazoline (2-oxo-4-hydroxy-4-carboxy-5-) decarboxylase): involved in, IEA
